# ZNF609 (zinc finger protein 609)

Organism: Homo sapiens
Source: ChEA3 tissue library, muscle
Content: genes co-expressed with the factor in samples of this tissue

Co-expressed genes (300):
TCF20, ERC1, MCC, DIP2B, CHD8, SETD5, TRRAP, CDK12, TTC28, CBL, ZNF827, NSD3, ARID1A, YLPM1, MTCL2, CHD6, MAML3, PRR14L, CTNND1, AFDN, BRWD3, ANKRD17, RSF1, EP300, SIN3A,
UBXN7, PRRC2C, NOL4L, ARHGAP31, PTK2, KDM5B, ASXL1, TMTC2, ABI2, CHD4, KMT2A, NAV2, BPTF, NF1, BAZ2A, PHF21A, MAGI3, ROBO1, RALGAPB, CHD7, YEATS2, CDC42BPB, AMBRA1, ZNF318, AFF4,
ALMS1, SPECC1L, NSD1, UBR4, RBFOX2, PLEKHA8, DMXL2, PRRC2B, MAML1, KHNYN, CNOT1, NIPBL, ITSN1, KDM4C, ARID2, HUWE1, DCAF7, BOD1L1, KMT2E, CABIN1, PIK3C2A, SON, ARHGEF11, PTPRD, TJP1,
PPP1R10, DLG5, NCBP3, FOXK1, ZBTB5, PTPRF, EP400, TNRC18, CDK14, ZKSCAN1, ZKSCAN8, KIDINS220, ENTPD4, EPB41L3, NHSL2, ZBTB34, ZNF292, PTPRJ, TP53BP1, MFHAS1, POU2F1, HIVEP1, KDM5A, BRAF, ARHGAP42,
CMIP, RBMS2, TP53BP2, SYDE2, PHF12, FGD6, PBX1, TANC2, IGF1R, CHD2, RBM12B, TRIM44, AP2A2, HIP1, KAT6A, SERINC5, IGF2BP3, SALL2, MAP3K1, ASXL3, ZNRF3, WAC, LRBA, SGPL1, CDS2,
SYNRG, ETV6, CCNJL, ZMIZ1, KIAA1958, HEATR5B, USP6NL, DLC1, GPR161, KDM3B, AKT3, WDFY3, NCOA6, SP1, KIAA0753, PHIP, ZNF12, CPSF6, ZNF516, SETD2, TANC1, TET3, RAPGEF2, DGKH, DIDO1,
MRTFA, CDK8, LRRC37A4P, KDM2B, AQR, BMPR2, ZBED4, REST, ADGRL1, FOXP1, MEX3A, KATNIP, ZMYM3, LUZP1, ZNF618, AGPAT4, ZFP36L1, MYOCD, TET2, BCL9, N4BP2, UBR5, CEMIP2, ZNF608, ATXN2,
RBPMS, EPHA7, EHMT1, MPDZ, BTAF1, BTBD7, SEC16A, AAK1, RBMS1, PDK3, CTPS2, ZNF587, SMARCC1, RAI1, MLLT10, PTPRS, ZMYM2, WWC3, CHSY1, MAPKBP1, ATAD2B, ACVR1B, LRCH1, TET1, GOLGB1,
GTPBP1, MYO9B, TRIM24, GLI3, OGA, KLF7, SBF2, ADNP2, ARHGAP5, FLNB, SPTBN1, TBX20, CDH10, CMTM4, KCTD12, CREB3L2, GJC1, CUX1, BCORL1, PANK3, POLR1A, IGF2BP1, CBX5, HIC2, HECTD4,
NHSL1, NUP214, TGFB2, TGIF2, DIP2A, ANKRD50, PLEKHG2, ARHGAP32, BBX, MON2, VANGL2, SMG6, ARL5B, DMTF1, LARP1, DNAJC6, PIKFYVE, VGLL4, UTRN, GLG1, SINHCAF, ADGRL2, PUM2, GSK3B, CASK,
RHOBTB3, STRBP, SUDS3, DENND5A, EXOC6B, RUNX1T1, PTGFRN, KDM3A, DNAH10OS, DICER1, PCDH7, NSUN7, KCNIP4, MED13L, GRIP1, ZMYM4, LRP6, NINL, PLD1, ARHGEF10, QSER1, VIRMA, TOP2B, OSBPL2, RIMKLB,
DENND5B, MAST4, CACNB2, CDYL, AGO1, PPP1R12A, SPECC1, ENAH, ANKFY1, TSPYL3, GATA6, NR2C2, AL034550.1, PHLPP2, SMARCA4, CNTRL, TRIM33, CDK13, DYNC1H1, NISCH, GDF11, ZSWIM4, SPATS2, IGF2BP2, RHPN2
